Organism: Homo sapiens
Source: Harmonizome dataset DGIdb Drug Targets 2026
Set type: drug
Association: protein-drug associations by data aggregation and curation
Measurement: association by data aggregation

Genes (11):
SCN7A, SCN11A, SCN3A, SCN4A, SCN2A, SCN8A, SCN1A, SCN10A, SCN9A, SCN5A, ADRB2

Set: PRILOCAINE HYDROCHLORIDE
Link: https://dgidb.org/results?searchType=drug&searchTerms=PRILOCAINE HYDROCHLORIDE
